# Lymph node_CT1_Plasmablast

Organism: Homo sapiens
Source: Harmonizome dataset HuBMAP ASCT+B Annotations
Set type: cell type
Association: gene-cell type associations from curated genetic association studies
Measurement: association by various assays and literature curation

Genes (7):
- CXCR4 (C-X-C motif chemokine receptor 4)
- PRDM1 (PR/SET domain 1)
- CD38 (CD38 molecule)
- IRF4 (interferon regulatory factor 4)
- SDC1 (syndecan 1)
- KRT20 (keratin 20)
- CD27 (CD27 molecule)

Link: http://purl.obolibrary.org/obo/CL_0000980
